RNA accumulation: increased
Candida albicans SC5314, Candida Genome Database phenotype annotations

Abundance of a specified RNA or class of RNAs.

Genes whose perturbation gives this phenotype (40):
- HAP31 (Hap31p): null, homozygous diploid, classical genetics PMID:40819981
- AEP3: null, homozygous diploid, classical genetics PMID:41508847
- HBR1 (nucleoside-triphosphatase): null, heterozygous diploid, classical genetics, heterozygous mutant is haploinsufficient for MTLalpha2 expression PMID:21372131; repressible, heterozygous diploid, classical genetics, +Met and -Met PMID:21372131; repressible, heterozygous diploid, classical genetics, +Met and -Met, one mutant allele is sufficient to decrease MTLalpha2 mRNA levels which derepresses CAG1 mRNA PMID:21372131
- ROB1 (Zn(II)2Cys6 transcription factor ROB1): gain of function, heterozygous diploid, classical genetics PMID:37737633
- HAP43 (Hap43p): null, homozygous diploid, classical genetics PMID:21592964
- HGT17 (Hgt17p): null, homozygous diploid, classical genetics PMID:41440714
- HAP5 (Hap5p): null, homozygous diploid, classical genetics PMID:40819981; null, homozygous diploid, classical genetics PMID:21592964
- HXK1 (hexokinase 1): null, homozygous diploid, classical genetics, the HXK1 promoter is activated in the null mutant PMID:40996045
- GEI1: null, homozygous diploid, classical genetics PMID:42557784
- MCM1 (transcription factor): overexpression, homozygous diploid, classical genetics PMID:38921373
- AGO1 (Ago1p): null, homozygous diploid, classical genetics PMID:38625945
- MP65 (putative family 17 glucosidase): null, homozygous diploid, classical genetics, expression increases in the absence of stressing agents PMID:21575184; null, homozygous diploid, classical genetics, expression increaseS in the absence of stressing agents PMID:21575184
- DBR1 (RNA lariat debranching enzyme): null, homozygous diploid, classical genetics PMID:17351132
- URA3 (orotidine-5'-phosphate decarboxylase): null, homozygous diploid, classical genetics PMID:39115319
- ADR1 (DNA-binding transcription factor): null, homozygous diploid, classical genetics PMID:41440714
- CHT3 (Cht3p): null, homozygous diploid, classical genetics PMID:40980016
- SAP2 (Sap2p): overexpression, homozygous diploid, classical genetics PMID:39727206
- OSH2: null, homozygous diploid, classical genetics PMID:40698822
- UPC2 (Upc2p): null, homozygous diploid, classical genetics PMID:42347241
- PPH21 (phosphoprotein phosphatase 2A catalytic subunit): null, homozygous diploid, classical genetics PMID:41011426
- RAD53 (serine/threonine/tyrosine protein kinase): overexpression, homozygous diploid, classical genetics PMID:41051314; null, homozygous diploid, classical genetics, levels of GST1 increase with or without addition of MMS PMID:39402632
- TAC1 (Tac1p): gain of function, homozygous diploid, classical genetics, constitutive high expression of CDR1 and CDR2 PMID:20086148
- NRG1 (Nrg1p): null, homozygous diploid, classical genetics, under conditions which favor yeast growth of wild type cells (YPD, 30 degrees C), EED1/DEF1 was sign PMID:21512583
- HNV1: null, homozygous diploid, classical genetics PMID:40484102
- SEF1 (Sef1p): null, homozygous diploid, classical genetics, in vitro Fe-depleted yeast nitrogen base medium, subunits of pyruvate dehydrogenase are highly induced in Fe-starved mutant cells PMID:40183578
- SWR1 (chromatin-remodeling protein): null, homozygous diploid, classical genetics, in white cells but not opaque cells PMID:40988556
- SLA1 (cytoskeletal protein-binding protein): null, homozygous diploid, classical genetics PMID:39464835
- TUP1 (chromatin-silencing transcriptional regulator): null, homozygous diploid, classical genetics PMID:21512583
- ADH1 (Adh1p): null, homozygous diploid, classical genetics PMID:41905605; null, homozygous diploid, classical genetics, strain CBS562 PMID:40840579
- RAD52 (recombinase): null, homozygous diploid, classical genetics PMID:42557784; null, homozygous diploid, classical genetics, levels of GST1 increase with or without addition of MMS PMID:39402632
- DUN1 (serine/threonine protein kinase): null, homozygous diploid, classical genetics, levels of GST1 increase with or without addition of MMS PMID:39402632
- PET127 (Pet127p): null, homozygous diploid, classical genetics, unspliced precursors and introns in mitochondria PMID:35197365
- CAP1 (DNA-binding transcription factor): null, homozygous diploid, classical genetics, amphotericin B (AMB), acetic acid (AA) and hydrogen peroxide, metacaspase PMID:23517286
- HAP2 (Hap2p): null, homozygous diploid, classical genetics PMID:40819981; null, homozygous diploid, classical genetics, under miconazole treatment PMID:40937141; null, homozygous diploid, classical genetics PMID:21592964
- SFL1 (Sfl1p): reduction of function, homozygous diploid, classical genetics PMID:41504448
- MMS22 (Mms22p): null, homozygous diploid, classical genetics, levels of GST1 increase relative to WT upon addition of MMS PMID:39402632
- DEF1 (Def1p): overexpression, homozygous diploid, classical genetics, under Fg-urine simulated urinary tract conditions PMID:42475584
- ECE1 (candidalysin): null, homozygous diploid, classical genetics PMID:38427950
- NUM11: null, homozygous diploid, classical genetics PMID:40531863
- YAF9 (Yaf9p): null, homozygous diploid, classical genetics, in white cells but not opaque cells PMID:40988556
